GO term: histone H3K4 demethylase activity
Species: Danio rerio
Database: Gene Ontology annotations
Description: Catalysis of the removal of a methyl group from a modified lysine residue at position 4 of the histone H3 protein.
Identifier: GO:0032453
Synonyms: histone demethylase activity (H3-K4 specific); histone demethylase activity (H3K4-specific); histone H3-K4 demethylase activity; histone H3-methyl-lysine-4 demethylase activity
Parent terms: is a histone H3 demethylase activity
Child terms with annotated genes: histone H3K4me/H3K4me2/H3K4me3 demethylase activity (5); FAD-dependent H3K4me/H3K4me3 demethylase activity (2)
Aspect: molecular function
Evidence codes: IBA biological aspect of ancestor; IEA electronic annotation

Genes annotated directly (1):
- riox1 (ribosomal oxygenase 1): enables, IBA

Genes annotated directly: enables, IEA (4):
- kdm5ba (lysine demethylase 5Ba)
- kdm5bb (lysine demethylase 5Bb)
- kdm5a (lysine demethylase 5A)
- kdm5c (lysine demethylase 5C)

Further genes annotated to more specific terms (2):
kdm1a, kdm1b
